Organism: Danio rerio
Source: Gene Ontology annotations
Aspect: biological process
Evidence codes: IBA biological aspect of ancestor

Genes annotated directly (2):
- prf1.5 (perforin 1.5): involved in, IBA
- prf1.7 (perforin 1.7): involved in, IBA

GO term: T cell mediated cytotoxicity
The directed killing of a target cell by a T cell through the release of granules containing cytotoxic mediators or through the engagement of death receptors.
Identifier: GO:0001913
Synonyms: T cell mediated apoptosis; T cell mediated cell death; T cell mediated cell killing; T lymphocyte mediated cytotoxicity; T-cell mediated apoptosis; T-cell mediated cell death
Parent terms: is a leukocyte mediated cytotoxicity; is a T cell mediated immunity
